purine ribonucleoside monophosphate biosynthetic process
Schizosaccharomyces pombe, Gene Ontology annotations

The chemical reactions and pathways resulting in the formation of purine ribonucleoside monophosphate, a compound consisting of a purine base linked to a ribose sugar esterified with phosphate on the sugar.

Identifier: GO:0009168
Synonyms: purine ribonucleoside monophosphate anabolism; purine ribonucleoside monophosphate biosynthesis; purine ribonucleoside monophosphate formation; purine ribonucleoside monophosphate synthesis
Parent terms: is a purine nucleoside monophosphate biosynthetic process; is a ribonucleoside monophosphate biosynthetic process; is a purine ribonucleoside monophosphate metabolic process
Child terms with annotated genes: AMP biosynthetic process (4); GMP biosynthetic process (4); IMP biosynthetic process (10); XMP biosynthetic process (2)
Aspect: biological process
Evidence codes: IEA electronic annotation

Genes annotated directly (3):
- ada1 (adenosine deaminase Ada1): involved in, IEA
- ade8 (adenylosuccinate lyase Ade8): involved in, IEA
- hpt1 (xanthine phosphoribosyltransferase): involved in, IEA

Further genes annotated to more specific terms (13):
ade1, ade10, ade2, ade3, ade4, ade5, ade6, ade7, ado1, apt1, gua1, gua2, ura1
